# Noncanonical Wnt Pathway WP215

Organism: Danio rerio
Source: FishEnrichr library WikiPathways 2018
Set type: genes taking part in a curated pathway

Genes (91):
abi1a, actr2a, actr2b, apc, axin1, axin2, bmp2b, bmp4, camk1ga, cap1, ccnd1, cdc42, cdc42l2, cfl1, cfl2, chrd, cki, csk, ctnnb1, ctnnbip1, cyb5r1, dharma, dvl2, efnb1, etv4,
etv5b, evla, fgf3, fgf8a, frzb, fzd10, fzd2, fzd5, fzd8a, fzd8b, fzd9b, gbp, gsc, gsk3ba, gsna, inhbb, jun, map3k7, mapk1, mapk10, mapk3, mapk8b, mapk9, mitfa, myca,
nap1l1, nlk1, noto, otx1, otx2b, pfn2a, pfn2b, prickle2b, prkcbb, ptpn11a, rac2, rac3a, rhoaa, rhoca, rhocb, rock2a, rock2b, sfrp1a, sfrp5, smo, sp5a, sp5l, src, tbx16, tbx16l,
tbxta, tcf3a, tcf7l1a, tcf7l1b, tcf7l2, tdgf1, tmsb4x, ved, wnt1, wnt11, wnt2, wnt2ba, wnt3a, wnt7aa, wnt8b, yes1
